# ASTROCYTOMA CELL

Organism: Homo sapiens
Source: Enrichr library TISSUES Curated 2025
Set type: genes or proteins expressed in a tissue or cell type
Resource: https://tissues.jensenlab.org/Search

Genes (69):
- VCP (valosin containing protein)
- WDR62 (WD repeat domain 62)
- NANOS2 (nanos C2HC-type zinc finger 2)
- GLIPR1 (GLI pathogenesis related 1)
- CLU (clusterin)
- PATL1 (PAT1 homolog 1, processing body mRNA decay factor)
- POU5F1B (POU class 5 homeobox 1B)
- BLTP2 (bridge-like lipid transfer protein family member 2)
- APRT (adenine phosphoribosyltransferase)
- FAHD1 (FAH domain containing oxaloacetate decarboxylase 1)
- PRRG1 (proline rich and Gla domain 1)
- VEGFC (vascular endothelial growth factor C)
- UBAC1 (UBA domain containing 1)
- NXPE3 (neurexophilin and PC-esterase domain family member 3)
- TRIM47 (tripartite motif containing 47)
- MAP4K4 (mitogen-activated protein kinase kinase kinase kinase 4)
- FAM234A (family with sequence similarity 234 member A)
- CCL2 (C-C motif chemokine ligand 2)
- EEF2K (eukaryotic elongation factor 2 kinase)
- TNNC1 (troponin C1, slow skeletal and cardiac type)
- RNF13 (ring finger protein 13)
- SGK1 (serum/glucocorticoid regulated kinase 1)
- IKBKG (inhibitor of nuclear factor kappa B kinase regulatory subunit gamma)
- TRIM29 (tripartite motif containing 29)
- RFX4 (regulatory factor X4)
- DDX56 (DEAD-box helicase 56)
- KCNMA1 (potassium calcium-activated channel subfamily M alpha 1)
- NDUFA2 (NADH:ubiquinone oxidoreductase subunit A2)
- FGF9 (fibroblast growth factor 9)
- SPRED1 (sprouty related EVH1 domain containing 1)
- GAPDH (glyceraldehyde-3-phosphate dehydrogenase)
- PDCD4 (programmed cell death 4)
- MICOS10-NBL1 (MICOS10-NBL1 readthrough)
- BCL2L13 (BCL2 like 13)
- CENPU (centromere protein U)
- HYOU1 (hypoxia up-regulated 1)
- TNFRSF19 (TNF receptor superfamily member 19)
- APH1B (aph-1B gamma-secretase subunit)
- CD44 (CD44 molecule (IN blood group))
- SLC46A1 (solute carrier family 46 member 1)
- HIF1A (hypoxia inducible factor 1 subunit alpha)
- HECTD4 (HECT domain E3 ubiquitin protein ligase 4)
- CCND2 (cyclin D2)
- CNTNAP3B (contactin associated protein family member 3B)
- SPRED2 (sprouty related EVH1 domain containing 2)
- VTI1B (vesicle transport through interaction with t-SNAREs 1B)
- CDK15 (cyclin dependent kinase 15)
- PRKAG1 (protein kinase AMP-activated non-catalytic subunit gamma 1)
- RIN1 (Ras and Rab interactor 1)
- SDF2 (stromal cell derived factor 2)
- RSPO4 (R-spondin 4)
- TMED1 (transmembrane p24 trafficking protein 1)
- KIF13A (kinesin family member 13A)
- APH1A (aph-1A gamma-secretase subunit)
- PHF20 (PHD finger protein 20)
- DPP9 (dipeptidyl peptidase 9)
- HNRNPA2B1 (heterogeneous nuclear ribonucleoprotein A2/B1)
- CDK13 (cyclin dependent kinase 13)
- TP53 (tumor protein p53)
- TMEM102 (transmembrane protein 102)
- NDUFB9 (NADH:ubiquinone oxidoreductase subunit B9)
- CAPN2 (calpain 2)
- AMOTL2 (angiomotin like 2)
- UBE2F (ubiquitin conjugating enzyme E2 F (putative))
- VCAN (versican)
- NUDT6 (nudix hydrolase 6)
- NLRP11 (NLR family pyrin domain containing 11)
- AIF1 (allograft inflammatory factor 1)
- LRRN2 (leucine rich repeat neuronal 2)
